Organism: Homo sapiens
Source: Enrichr library BioPlex 2017
Set type: proteins that physically interact with the named protein or belong to its complex
Resource: http://bioplex.hms.harvard.edu/

Genes (11):
- ACSF2 (acyl-CoA synthetase family member 2)
- ASMTL (acetylserotonin O-methyltransferase like)
- HAVCR2 (hepatitis A virus cellular receptor 2)
- KBTBD7 (kelch repeat and BTB domain containing 7)
- MANSC1 (MANSC domain containing 1)
- PDP1 (pyruvate dehydrogenase phosphatase catalytic subunit 1)
- RAB11A (RAB11A, member RAS oncogene family)
- RAB11B (RAB11B, member RAS oncogene family)
- TPCN2 (two pore segment channel 2)
- VAPA (VAMP associated protein A)
- VAPB (VAMP associated protein B and C)

Set: WDR44
